# resistance to chemicals: decreased (beta-lapachone)

Organism: Saccharomyces cerevisiae S288C
Source: Saccharomyces Genome Database phenotype annotations

Genes whose perturbation gives this phenotype (64):
- APN2 (DNA-(apurinic or apyrimidinic site) lyase APN2): null, classical genetics PMID:25241291
- ARP6 (Arp6p): null, classical genetics PMID:25241291
- ARP8 (Arp8p): null, classical genetics PMID:25241291
- BUB1 (protein kinase BUB1): null, classical genetics PMID:25241291
- BUB3 (Bub3p): null, classical genetics PMID:25241291
- EXO1 (Rad2 family nuclease EXO1): null, classical genetics PMID:25241291
- GSH1 (glutamate--cysteine ligase): null, classical genetics PMID:25241291
- HSC82 (Hsp90 family chaperone HSC82): null, classical genetics PMID:25241291
- HSP82 (Hsp90 family chaperone HSP82): null, classical genetics PMID:25241291
- HTL1 (Htl1p): null, classical genetics PMID:25241291
- LDB7 (Ldb7p): null, classical genetics PMID:25241291
- LRP1 (Lrp1p): null, classical genetics PMID:25241291
- MAD1 (coiled-coil domain-containing protein MAD1): null, classical genetics PMID:25241291
- MAD2 (spindle checkpoint protein MAD2): null, classical genetics PMID:25241291
- MAD3 (Mad3p): null, classical genetics PMID:25241291
- MEC1 (protein kinase MEC1): conditional, classical genetics PMID:17106258
- MEC3 (Mec3p): null, classical genetics PMID:25241291
- MMS22 (Mms22p): null, classical genetics PMID:25241291
- MRC1 (chromatin-modulating protein MRC1): null, classical genetics PMID:25241291
- MRE11 (MRX complex nuclease subunit): null, classical genetics PMID:17106258; null, classical genetics PMID:25241291
- MSH2 (mismatch repair ATPase MSH2): null, classical genetics PMID:25241291
- NPL6 (Npl6p): null, classical genetics PMID:25241291
- POL32 (DNA polymerase delta subunit POL32): null, classical genetics PMID:25241291
- PSO2 (DNA cross-link repair protein PSO2): null, classical genetics PMID:25241291
- RAD1 (ssDNA endodeoxyribonuclease RAD1): null, classical genetics PMID:25241291
- RAD10 (DNA repair protein RAD10): null, classical genetics PMID:25241291
- RAD17 (Rad17p): null, classical genetics PMID:25241291
- RAD18 (E3 ubiquitin-protein ligase RAD18): null, classical genetics PMID:25241291
- RAD2 (ssDNA endodeoxyribonuclease RAD2): null, classical genetics PMID:25241291
- RAD26 (DNA-dependent ATPase RAD26): null, classical genetics PMID:25241291
- RAD27 (multifunctional nuclease RAD27): null, classical genetics PMID:25241291
- RAD4 (Rad4p): null, classical genetics PMID:25241291
- RAD5 (DNA helicase RAD5): null, classical genetics PMID:25241291
- RAD50 (MRX complex DNA-binding subunit): null, classical genetics PMID:17106258
- RAD51 (recombinase RAD51): null, classical genetics PMID:25241291
- RAD52 (recombinase RAD52): null, classical genetics PMID:17106258; null, classical genetics PMID:25241291
- RAD55 (putative DNA-dependent ATPase RAD55): null, classical genetics PMID:25241291
- RAD57 (putative DNA-dependent ATPase RAD57): null, classical genetics PMID:25241291
- RAD59 (Rad59p): null, classical genetics PMID:25241291
- RAD6 (E2 ubiquitin-conjugating protein RAD6): null, classical genetics PMID:25241291
- RAD9 (chromatin-binding protein RAD9): null, classical genetics PMID:25241291
- RNR3 (ribonucleotide-diphosphate reductase subunit RNR3): null, classical genetics PMID:25241291
- RRM3 (DNA helicase): null, classical genetics PMID:25241291
- RSC1 (RSC subunit protein RSC1): null, classical genetics PMID:25241291
- RSC2 (Rsc2p): null, classical genetics PMID:25241291
- SAE2 (ssDNA endodeoxyribonuclease SAE2): null, classical genetics PMID:25241291
- SGS1 (ATP-dependent DNA helicase SGS1): null, classical genetics PMID:25241291
- SIR1 (Sir1p): null, classical genetics PMID:25241291
- SIR2 (NAD-dependent histone deacetylase SIR2): null, classical genetics PMID:25241291
- SIR3 (chromatin-silencing protein SIR3): null, classical genetics PMID:25241291
- SIR4 (chromatin-silencing protein SIR4): null, classical genetics PMID:25241291
- SLX1 (endonuclease): null, classical genetics PMID:25241291
- SNF1 (AMP-activated serine/threonine-protein kinase catalytic subunit SNF1): null, classical genetics PMID:25241291
- SWC3 (Swc3p): null, classical genetics PMID:25241291
- SWC5 (Swc5p): null, classical genetics PMID:25241291
- TEL1 (DNA-binding protein kinase TEL1): null, classical genetics PMID:17106258
- TOP1 (DNA topoisomerase 1): null, classical genetics PMID:25241291
- TPS2 (trehalose-phosphatase TPS2): null, classical genetics PMID:25241291
- TUP1 (chromatin-silencing transcriptional regulator TUP1): null, classical genetics PMID:25241291
- VPS71 (Vps71p): null, classical genetics PMID:25241291
- XRS2 (Xrs2p): null, classical genetics PMID:17106258; null, classical genetics PMID:25241291
- YAF9 (YEATS domain-containing protein YAF9): null, classical genetics PMID:25241291
- YAP1 (DNA-binding transcription factor YAP1): null, classical genetics PMID:25241291
- YKU80 (ATP-dependent DNA helicase YKU80): null, classical genetics PMID:17106258; null, classical genetics PMID:25241291

Parent terms: is a resistance to chemicals: decreased
